anther wall tapetum, flower
Oryza sativa, Plant Cell Marker DataBase

Plant Ontology: PO:0009071
Tissue: flower

Markers, experimental evidence (1):
- LOC9272295 (ATP-citrate synthase alpha chain protein 2-like): PMID 31515447
